GO0004908 interleukin 1 receptor activity
Mus musculus, miEAA, miRWalk GO mature

microRNAs (4):
mmu-miR-135b-5p, mmu-miR-149-5p, mmu-miR-324-3p, mmu-miR-9-5p
